Organism: Mus musculus (genes given as human orthologs)
Source: Harmonizome dataset MPO Gene-Phenotype Associations
Set type: phenotype
Association: gene-phenotype associations from phenotyping studies of knockout mice
Measurement: association by various assays depending on phenotype

Genes (14):
CELSR3 EPHA4 BHLHE22 DRAXIN ARHGAP35 FBXO45 MYCBP2 KLF7 TUBB2B HESX1 FZD3 MAP3K12 TMEM67 GLI3

Gene set: absent anterior commissure
absence of a round bundle of nerve fibers that crosses the midline of the brain near the anterior limit of the third ventricle (Mammalian Phenotype Ontology, MP_0008227)
Link: http://www.informatics.jax.org/searches/Phat.cgi?id=MP:0008227
